# endopeptidase activity

Organism: Xenopus laevis
Source: Gene Ontology annotations
Aspect: molecular function
Further genes annotated only to more specific terms: 343
Evidence codes: IEA electronic annotation; ISS sequence or structural similarity

Catalysis of the hydrolysis of internal, alpha-peptide bonds in a polypeptide chain.

Genes annotated directly: enables, IEA (15):
adam10.L, adam10.S, ctsd.S, ide.L, ide.S, immp2l.L, lgmn.L, lgmn.S, napsa.L, nrdc.L, nrdc.S, rce1.S, trabd2b.L, trabd2b.S, zmpste24.L

Genes annotated directly: enables, ISS (5):
casp3.2.S shh.L ihh.S dhh.S dhh.L

Identifier: GO:0004175
Parent terms: is a peptidase activity
Child terms with annotated genes: aspartic-type endopeptidase activity (25); cysteine-type endopeptidase activity (64); metalloendopeptidase activity (122); serine-type endopeptidase activity (138); threonine-type endopeptidase activity (10); signal peptidase activity (6)
